Right ventricle hypoplasia
Homo sapiens, Enrichr library Rare Diseases AutoRIF Gene Lists

Set type: genes associated with a disease
Resource: https://amp.pharm.mssm.edu/geneshot/

Genes (12):
CDC42, HAND2, ITGB8, LBH, MAL, MEF2C, MOK, PRRX2, RHO, SHF, SMYD1, SOS1
